Organism: Rattus norvegicus
Source: Gene Ontology annotations
Aspect: biological process
Evidence codes: ISO sequence orthology

Genes annotated directly (3):
- Cdkn2a (cyclin-dependent kinase inhibitor 2A): involved in, ISO
- Celf3 (CUGBP, Elav-like family member 3): acts upstream of or within, ISO
- Sf1 (splicing factor 1): acts upstream of or within, ISO

Further genes annotated to more specific terms (14):
- Aff2 (ALF transcription elongation factor 2)
- Daxx (death-domain associated protein)
- Dyrk3 (dual specificity tyrosine phosphorylation regulated kinase 3)
- Ets1 (ETS proto-oncogene 1, transcription factor)
- Habp4 (hyaluronan binding protein 4)
- Pml
- Serbp1 (Serpine1 mRNA binding protein 1)
- Srpk2 (SRSF protein kinase 2)
- Sumo1 (small ubiquitin-like modifier 1)
- Usp50 (ubiquitin specific peptidase 50)
- Uspl1 (ubiquitin specific peptidase like 1)
- Vrk1 (VRK serine/threonine kinase 1)
- Wrap53 (WD repeat containing, antisense to TP53)
- Zpr1 (ZPR1 zinc finger)

GO term: nuclear body organization
A process that is carried out at the cellular level which results in the assembly, arrangement of constituent parts, or disassembly of any of the extra-nucleolar nuclear domains usually visualized by confocal microscopy and fluorescent antibodies to specific proteins.
Identifier: GO:0030575
Synonyms: nuclear body organisation
Parent terms: is a nucleus organization
Child terms with annotated genes: Cajal body organization (4); PML body organization (6); nuclear speck organization (4)
